# myosuppressin receptor activity

Organism: Drosophila melanogaster
Source: Gene Ontology annotations
Aspect: molecular function
Evidence codes: IDA direct assay; IPI physical interaction

Combining with the peptide myosuppressin to initiate a change in cell activity.

Genes annotated directly (2):
- MsR1 (Myosuppressin receptor 1): enables, IPI with Ms PMID:12907701; IDA PMID:14555656
- MsR2 (Myosuppressin receptor 2): enables, IPI with Ms PMID:12907701; IDA PMID:14555656

Identifier: GO:0035013
Parent terms: is a G protein-coupled peptide receptor activity
